# ATF1 (activating transcription factor 1)

Organism: Homo sapiens
Source: ChEA3 tissue library, retina
Content: genes co-expressed with the factor in samples of this tissue

Co-expressed genes (300):
TFB2M, RP3-461F17.3, YARS2, MAIP1, CDK7, POLR1F, SDHD, METAP2, DCUN1D5, NOP16, TXN, BZW1, MRPS35, MRPL17, CLP1, BOLA2, NPM1, MRPL13, NUP37, MRPL11, PTS, AKIP1, PSMA5, METTL5, RPL26L1,
HES7, PDCD10, ZCRB1, COA4, SLBP, RPL22L1, GNG10, MRPL51, RPP40, METTL1, NAA50, TAF9, TWF1, TIMM8A, TRIAP1, TXNDC9, AIMP2, YRDC, SELENOH, GSTO1, MRPL14, ZNF622, DDX47, TMEM70, RAN,
PSMA2, FADD, ZNF511, PSMA1, RPS11P5, CENPN, GTF2H3, EEF1B2P3, HMBS, RP11-234A1.1, ZBTB45P1, TOR1A, CHURC1-FNTB, EBNA1BP2, SMIM15, GLRX3, C1D, THG1L, LTV1, AC004967.7, HMGB1P5, OTUD6B, DDX54, SETD9, RPL14P1,
MRPL32, PRMT3, MRTO4, TXNDC17, TRUB1, TSFM, KTI12, EEF1B2P6, PAK1IP1, NPM1P27, TIMM17A, CCT6A, PWP1, CENPQ, NAMPTP1, SHMT2, RARS1, MRPS24, PSMC2, IFRD2, COQ2, AC007318.5, RP11-756P10.3, PRELID1, CKS2,
GLRX2, MTHFS, PMAIP1, RP11-134G8.6, PDCD2, LACTB2, COMMD8, SORD2P, NIP7, RECQL, RPL6P27, SFT2D1, RDH14, MRPL18, CTNNA1P1, UAP1, YY2, GOLT1B, MALSU1, AC010468.1, NTMT1, PBK, NUDCD1, TRMT10C, EIF4A1P4,
WDR46, DKK1, DNAJC25-GNG10, RP11-129B9.1, ANXA2P2, RPL5P34, CENPS, MED10, RABGGTB, PGAM1P5, RP11-49K24.6, TOMM34, REXO2, CDKN3, CENPH, PELO, RPSAP54, UTP14A, CDKN2A, KRT8P14, IARS2, RP11-392P7.1, PSMA3, TREX2, TMEM126B,
RP11-29H23.5, CTU1, RP4-706A16.3, PTX3, AC004453.8, AC009245.3, MRPL47, RPL29P12, ARPC5L, ATG5, RPS3AP47, IER5, EEF1A1P16, RP11-74C1.2, RP11-321N4.5, RPS7P1, RP11-627K11.1, RP11-977G19.10, AC079250.1, EEF1A1P6, MRM3, SRP72, RP11-234B24.6, HNRNPCP4, CTD-2192J16.15,
SERPINH1P1, RHEBP2, NDUFAF2, ABRAXAS2, SLC25A3, SNRPF, RPL7P26, RP11-524O24.2, RPLP0P6, MICOS10-NBL1, RP11-212P7.1, FTH1P3, TNIP2, AC006386.1, AC012005.1, TXNRD1, PTTG1, RP11-383G10.3, EMC8, GNL3, RPL4P5, RNASEH1, RP3-337H4.6, RPL35P2, KRT8P3,
RPL7AP31, EMG1, RP11-570G20.1, GTF2IRD1P1, MRM1, RCC1L, RPSAP9, ELMO3, RP11-48B14.1, TRIP13, FTH1P23, NXT2, ATG101, ZC3H15, RPS15AP1, RPA3, RPSAP19, TTC1, RPS10P5, KRT8P43, PSMG1, RP11-215A21.2, RPL7P6, RP11-79P5.10, RP11-405A12.1,
EXOSC3P1, EEF1A1P19, NOC3L, RPSA2, RP11-100N21.1, HNRNPA1P4, PTP4A2P1, PLS3, RPSAP12, RP11-983G14.3, PSMA7, RAC1P2, PPIH, AC005480.1, CD58, RPS8P10, CKS1B, IKBKGP1, RPL21P28, PDF, MYCBP, MORF4, RPL7P32, SETP14, OIP5,
RPSAP49, PPIAL4C, RPL12P38, NPM1P46, SNRPB, RP11-492M23.2, EXOSC7, DPM1, ABCE1, GAR1, BUD31, PRDX3, YBX1P10, RP11-203F10.6, RPL7AP11, AK6, CEP20, HNRNPCP2, KRT8P33, NPM1P12, RPE, TEX30, PSMC1P2, ATG3, NPM1P48,
EIF1AXP1, SDHAF2, TMSB4XP4, MND1, RP11-140L24.4, RP11-691N7.6, BRIX1, MAD2L1, PPIAP11, RP11-889L3.1, BTF3P10, RPS15AP11, SIRAL1, ZFAND1, RP11-745A24.2, RPL13AP6, AC010677.5, HMMR, PPP1R14B, CDK7P1, NOP2, NPM1P35, RPL27AP5, MRPL21, FCRLB
